GO term: negative regulation of mitophagy
Species: Sus scrofa
Database: Gene Ontology annotations
Description: Any process that stops, prevents or reduces the frequency, rate or extent of mitophagy.
Identifier: GO:1901525
Synonyms: down regulation of macromitophagy; down-regulation of macromitophagy; downregulation of macromitophagy; negative regulation of macromitophagy
Parent terms: is a negative regulation of macroautophagy; is a regulation of mitophagy; is a negative regulation of autophagy of mitochondrion
Regulates: negatively regulates mitophagy
Child terms with annotated genes: negative regulation of type 2 mitophagy (2)
Aspect: biological process
Evidence codes: IEA electronic annotation

Genes annotated directly: involved in, IEA (4):
PPTC7, PINK1, USP30, TSPO

Further genes annotated to more specific terms (2):
HTRA2, VPS13C
